GO term: sensory perception of taste
Species: Homo sapiens
Database: Gene Ontology annotations
Description: The series of events required for an organism to receive a gustatory stimulus, convert it to a molecular signal, and recognize and characterize the signal. Gustation involves the direct detection of chemical composition, usually through contact with chemoreceptor cells. This is a neurological process.
Identifier: GO:0050909
Synonyms: gustation; sense of taste; taste; taste perception
Parent terms: is a sensory perception of chemical stimulus
Child terms with annotated genes: detection of chemical stimulus involved in sensory perception of taste (45); sensory perception of bitter taste (42); sensory perception of salty taste (4); sensory perception of sour taste (9); sensory perception of sweet taste (5); sensory perception of umami taste (4)
Aspect: biological process
Evidence codes: IEA electronic annotation; ISS sequence or structural similarity; TAS traceable author statement

Genes annotated directly (3):
- CALHM3 (calcium homeostasis modulator 3): involved in, ISS; IEA
- CD36 (CD36 molecule (CD36 blood group)): involved in, ISS; IEA
- ITPR3 (inositol 1,4,5-trisphosphate receptor type 3): involved in, TAS

Genes annotated directly: involved in, IEA (33):
CALHM1, GNG13, TAS1R1, TAS1R2, TAS1R3, TAS2R1, TAS2R10, TAS2R13, TAS2R14, TAS2R16, TAS2R19, TAS2R2, TAS2R20, TAS2R3, TAS2R30, TAS2R31, TAS2R33, TAS2R36, TAS2R38, TAS2R39, TAS2R4, TAS2R40, TAS2R41, TAS2R42, TAS2R43,
TAS2R45, TAS2R46, TAS2R5, TAS2R50, TAS2R60, TAS2R7, TAS2R8, TAS2R9

Further genes annotated to more specific terms (28):
RTP2, PKD2L1, PLCB2, GNAT1, RGS21, ASIC2, RTP1, PKD1L3, CA6, CST1, GNAT2, LPO, SCNN1G, FFAR4, ASIC3, AZGP1, SCNN1D, PIP, RTP4, CST4, RTP5, CST2, ASIC1, PIGR, GNAT3,
SCNN1A, RTP3, SCNN1B
